Organism: Homo sapiens
Source: Enrichr library Rummagene kinases
Set type: gene sets mined from supplementary tables of open-access papers
Resource: https://rummagene.com/

Genes (1973):
P4HA2, IL1RAPL1, TESMIN, ZNF668, KCNIP1, ARMCX1, HBE1, SSPN, HSPB2, CELF2, PDE3B, ITSN1, PPP1CA, PPWD1, PTGS2, NMT2, PTP4A2, MAP6, NUDT16L1, SLC16A3, VPS37C, RFXANK, CRLF3, CNTNAP3, COLEC11,
ADH1A, RNFT2, PPFIA4, SRL, CC2D2A, ORM1, CYYR1, TMPO, NNAT, GIPC2, CDCA5, JAM2, SH3BGRL2, SEMA7A, ZNF483, IYD, RHOF, MYO9A, CENPM, FBXO31, CLDN19, TBL2, GATC, CCNE1, AQP7P3,
BIN1, TNFRSF10B, STT3B, ARL4A, NTRK2, IFT74, HS3ST3A1, DUSP10, ANKRD35, GPBAR1, SLFN13, MXD3, CLEC4G, SLC25A43, FMO2, XIRP1, SMOC2, HSD17B10, S100A7P3, ADGRL3, OCIAD1, CTSZ, METRN, TP53BP2, TACC1,
NDUFS4, ERMP1, TBCEL, DNASE1, NRIP2, FHL5, NFE2L3, VPS36, LCN6, MBTPS2, NKD1, MICU3, ASPA, IRS2, TNS2, CEACAM5, NSA2, ZNF771, SEL1L2, NGFR, OCRL, RSU1, AIFM2, CD36, KBTBD11,
H2AC18, H2AC19, ALPG, CCNYL1, NSDHL, MBLAC2, TH, ALDH1A2, CTSG, KIF21A, MBTD1, CCL23, MCM4, CNTNAP2, ESPL1, LGI4, MIF, ARHGEF4, BCL2L12, TMCO6, NDC1, ZNF580, FGB, STAT6, C1QTNF9B,
MMRN1, TAF5L, HYOU1, PGAM4, TMEM17, H2AZ1, PLA2G4B, CKAP4, NAA10, CIDEB, CLSTN2, SCN4B, SLC15A2, CHURC1, TSHZ1, CCNL1, STX6, CHRDL1, HES6, DOLK, VAPA, TGFBR3, SPP1, FAM110D, PRC1,
PLOD1, ANXA1, VSTM2L, ANTKMT, HNRNPL, MED19, PBK, STIP1, CEACAM6, DHCR24, EGFLAM, CCN4, CRCP, PEX13, DAPK2, SCN11A, DENND4C, DPYSL2, TEKT3, TIMM17B, SHE, KLF2, PHYHD1, PLPP1, TMED3,
CLGN, ID4, UNC93B1, LEPR, ARHGEF28, MOB3B, NUP205, CCDC85A, SBNO1, SEMA3B, CAMK1, CD300LF, DKK1, WSCD1, ORM2, EGLN3, ACP5, IGF2R, PITX1, PTGES2, LPAR6, ITGA7, AURKA, UBFD1, LAMB3,
SLC35F5, TNNT3, SLC25A27, ECE2, AK3, LAGE3, SRPK1, SP6, EGR1, GALNT16, ECT2, HSF2BP, LASP1, PKN3, COL14A1, OTUB1, CLU, INMT, CYB561A3, NTF4, ARSB, FBLN2, POGK, RNF125, NTN5,
RUSC1, HTATIP2, SAMHD1, HRC, LIPE, VILL, BSCL2, EXO1, HDGF, CD80, NR1H3, MPV17L2, MRPL57, SEMA6A, PRELP, SGPP1, TPI1, LMTK2, IL33, SFXN1, STARD3, CLK1, ACADL, SLC25A19, PYCR1,
NXF1, USP49, ANKAR, MSRA, CLYBL, ZDHHC5, DMRT2, PGAM1, RRM2, SLC7A5, LHCGR, VIT, PLK1, RGMA, DNAH1, BUD23, BCHE, GAPDH, ZBTB16, ADHFE1, PI4K2A, DNAJC5, HOXD3, DAAM2, PSMD14,
MOGS, LIMS2, LRRFIP1, KIAA1549, KL, RAB26, F10, SEC23B, FLAD1, SLC26A6, EML3, LAMA3, CFC1, BIRC5, GUSB, NEU1, CACNA2D3, GPD1, LRP8, PPIL1, ICA1L, ATIC, FEN1, NCEH1, NUF2,
RNF150, GMIP, HOXA2, LMOD1, UHRF1, PLIN1, EPS15, CDCP1, EPAS1, LINGO1, ASCL2, MTFR1, ANXA11, CA3, ALDH18A1, KPNA2, KLF6, CTNNAL1, EIF2AK3, RUMY3, YIF1A, GOLPH3, CORO1B, FN1, INPP1,
CD209, CDH5, CAPRIN2, NR3C2, CLXN, SERP2, SRPX, SPCS3, DPP3, E2F2, PPME1, NDC80, F13A1, SOCS2, LAMA2, KREMEN2, FLNC, IGSF10, RBPMS, TNFRSF10A, HSPB8, RNF212, KIT, NAALAD2, THRSP,
LRRC45, OSR1, RGS2, ABCC3, ARF1, MYH11, CENPA, PRPH, EIF2AK4, AHNAK, NR2F6, ZNF219, COLGALT1, ARHGEF12, ATL3, ZNF366, SOX17, MTHFD2, SRSF5, PGAP1, CEACAM7, YIF1B, GABRP, MEOX1, AFF3,
NOMO1, KHSRP, STON1-GTF2A1L, B4GALT4, KIFC1, ZNF696, EPHB1, BDH2, COQ2, VIP, KANK1, QPCTL, RHBDL2, NOMO2, RNPEP, TNFSF14, IL4I1, ACCS, SGCB, DONSON, GMPPA, IFI30, PDE7B, LRRC15, DPY19L2P2,
BHMT2, PRDX1, ENC1, PTTG1IP, MYO6, TTK, AKR1A1, NOP53, SHROOM2, ADAMTS1, SAV1, COL1A2, ST6GALNAC1, MYZAP, C1QTNF9, SPATA22, FHL1, NANS, MYADM, TNMD, MTX1, ERBB2, CSNK2A1, PPP2R1B, ATAD2,
LPP, NOMO3, ADCY3, HOXC11, DMTN, MSH6, NOL11, RALGAPB, AMY1B, BMP2, TESC, TRIB3, GPR137B, NCOA1, NMUR1, GPC3, TNN, OIP5, ZSWIM4, TRAK1, SMC2, GRIPAP1, SETBP1, LHFPL6, CFL1,
ABLIM2, CYCS, UBE2C, UTS2B, GUF1, PDZD8, ZNF507, MIA, PIP4K2B, FAM184A, GFPT1, JADE2, MT1X, PLPP5, EPHB2, PNPT1, PWWP2B, NR4A3, COX7A1, FRK, CCBE1, PGM2L1, CNTNAP3B, IGFBP6, SELP,
PLA2G5, SPRY1, USF1, GEM, KPNA1, PKM, RAB7B, PSMA5, TOP2A, PER1, SPART, PDIA4, FBXO17, ADGRF5, PPP1R15A, PGA3, XPC, ZDHHC12, LMBRD2, PRIM2, LARP6, LOXL4, ASPHD2, PODN, SIK3,
STAT5A, EVPL, DPAGT1, COMTD1, MAN2B1, PTGDR2, HBZ, RDH5, BRMS1, TMEM88, STOX2, HSD17B6, HOXA6, GNG2, PGK1, MPL, PSRC1, SAA1, FBXL5, SOD3, CA4, FIBP, ASPSCR1, TMED9, MED1,
CENPU, ZMYND8, RPUSD1, MATN2, LEP, CLDN11, PRCC, PSG9, SSNA1, PSME4, SNX21, ZNF296, F8A2, TOX3, CLEC5A, UBALD2, HDC, PCOLCE2, HMBS, STAT5B, BMP6, HDAC2, TSPAN7, HMMR, SLC14A1,
SYT15B, ATF6, LENG8, PATZ1, ULBP2, GLB1, PLCXD3, CORIN, SLC16A6, CELF1, MAMDC2, NEK2, NIPSNAP3B, PRICKLE2, AP1B1, HNRNPA0, S100A1, ORC6, ZHX3, ISCU, SLC25A12, ICAM2, STRN, HBA1, PDIA6,
BRCC3, OAF, YPEL4, ABHD2, CNTFR, PPEF1, BUB1, RNF157, TNFRSF10C, TMCO1, TMEM9, NCBP1, ESRP1, LPAR2, RPL14, MMP1, LPL, POC1A, PCDH9, PRRT1, CKAP2L, KANK3, ZNRD2, HOXA4, PPP1R12C,
CLMP, WNT7B, CSN1S1, PLAU, ADH1B, SYNCRIP, CTPS1, GPRC5C, ECHDC3, SLC19A1, MGARP, CNN1, ADH5, RERG, CAST, RASIP1, SYT17, PNPLA2, MFAP2, ATP2B4, N4BP2L1, TSHZ2, HLF, VOPP1, NCAPG2,
RUMY1, GSTM2, MFAP4, BAX, CSRNP1, CHAF1A, FBLN5, RDH11, RNF181, DDX51, RNASEH2A, NSUN3, TUBB, TCHHL1, HOMER3, KCNK12, FUT1, PPT1, COPE, NUBPL, ATP8B4, BTNL9, RNF187, HOOK2, PPP1R14A,
STIM2, RAPGEF3, CAMK1D, CCDC8, CLCN7, PSG7, NPFF, BOC, PCK1, DGKD, SYBU, TIMP4, CES2, RPS6KB2, TMED2, CREB3L2, ADRB2, NMRAL1, CDC20, PALM2AKAP2, KLK4, SYN2, ADAMTS18, FBXL13, RERE,
MELK, NAPRT, REEP3, TXNRD1, SLC6A17, ANG, ARPP19, MRPS25, FIGNL1, CYP2U1, MRPS27, TMEM37, PSMD2, DLL1, ATP6AP1, F8A3, SYNM, PCSK5, PRR19, NHERF1, AIFM1, SLIT3, EID2B, ADAMTS5, BCL2L1,
ZBED4, SFRP1, SSR4, P4HA1, HPSE, EPB41L2, ALG2, ITM2A, ZBTB20, MINAR1, SAA2, SKA2, MECOM, TOR1AIP2, VPS33A, SMYD1, ZNF652, ATP1A2, TMEM47, ABCG2, LYZL2, TUBB3, MRPL54, MSMO1, HSP90B2P,
MTA3, HSPB7, RCE1, PLA2G4A, CD59, FREM1, CHPT1, PIGC, PALM, CX3CR1, SLC41A2, PRDX4, EIF2AK1, GSN, ADH4, NEIL3, CAVIN2, RAB3D, RHOXF1, CALU, CTXN1, CIDEC, CALCOCO1, ENPP2, OGN,
FMOD, ZBTB41, APBB3, DNAJC27, MYOT, CYP46A1, SHANK3, SERPINF2, ZWINT, RGN, CLN3, GPSM2, LCAT, ADORA3, MARK2, CAD, H3-5, ABCA8, AURKB, TDO2, PLAUR, POLR2D, CHPF2, GRM8, MAN2A2,
GRB7, CDR2L, CADM3, ZNF506, CCDC3, RACGAP1, FLRT2, AFMID, DHRS13, DGAT2, UBQLN1, ACADS, UTRN, CACHD1, RNF186, SLC12A8, CHEK1, OSTC, ARHGAP19, ARHGAP8, CENPI, PPM1F, TCF15, SYT15, NOSTRIN,
CDKN3, SPATA18, NDUFC2, CEBPD, PTGR2, SDSL, DCAF7, MAOA, QPRT, STON1, PARP1, CXCL14, IL10, SVEP1, CEP68, CDC6, KDM5B, DOP1B, PTPRO, AQP7, KIF14, SLC4A2, NAV3, ITGB1BP1, PEAR1,
STT3A, S100A7, WNT11, UBE2B, MYOC, SLC31A1, TXNDC17, RBP4, FGF2, ACO1, BRI3BP, REST, LMNB1, SIX4, ETS2, METTL13, IGF2, PRR11, MTARC1, PODXL2, REV1, TTC38, FGG, ZDHHC20, TMEM220,
TXN, ZNF394, SRPK3, M6PR, DOLPP1, ARF4, GNG11, RPGR, ATP6V0B, CDC7, PARN, HASPIN, CSNK2A3, NOVA1, MAGT1, NOTCH4, FNDC4, E2F3, UGP2, DPY19L2, MYO16, NHLRC2, ORC5, MFSD2A, MMP13,
GPR137, PTH1R, COL5A1, CENPF, MAN2C1, NFYB, RBM28, MSR1, FAM107A, TIGD2, CRACD, CDCA4, CSPG5, GHR, KCNB1, STRBP, CORO2B, STK31, MORC2, TNFSF4, RAI2, CYP11A1, H2AX, CRBN, MYOM2,
MYCT1, MANF, NEGR1, SMPDL3B, CRB3, JPT1, OTULIN, DNASE2, PGAP3, SLC33A1, P2RY6, ZNF679, FASTKD5, C6, ZNF672, IFT57, SLC52A1, LYPD1, CDCA8, IBSP, UBL4A, CEP112, PPP1R14B, SMUG1, PLEKHA4,
CAPN3, RPS9, CHST7, PAFAH1B1, ANLN, SCYL2, ESM1, ATP13A1, HNRNPU, CARD10, PDE2A, COQ8A, ABHD14A, SLC35D1, TCEA2, TCF7L2, DHRS3, ANKRD33, SIK2, ATP8A1, RCAN2, ASB1, LPGAT1, KCTD5, H2AC8,
DNASE1L3, GFRA2, CALML5, ROBO4, PDXP, SNX1, PFKFB4, BLOC1S6, KIF4A, DUSP19, GABBR2, ACOT11, KIF17, CAV1, EBF1, ABCA9, WDR19, ALPP, TBC1D2, SAT2, GPR146, CCDC124, LRRC20, ANGPT1, C1GALT1C1,
TRIP13, TEK, SV2B, GPAM, GIMAP7, PCDH18, SLC25A15, TIMM17A, SLAMF8, GPT, ATG7, RBP7, RAD51AP1, ZCCHC24, CHL1, PSMD10, KIF23, PGM5, LRRN3, G0S2, PIGU, OLR1, ST6GALNAC6, CPXM2, PGPEP1,
COMMD7, COG5, CAPN9, UNC5B, CCNA2, MAFF, CCNYL3, ADD1, G6PD, HMGCS1, PLEK2, ZBTB4, CDC45, ABTB1, PAQR4, FCGR1BP, LRFN5, KIF15, BPNT2, ACACB, LMOD3, PTK7, SPPL2A, PI16, ARHGAP24,
GARRE1, ABCA12, TPX2, SGO1, COPB2, CDK5, SCRN2, DHCR7, PKMYT1, ETV4, GGT7, S100A7A, DIXDC1, CAPN11, FOXC2, XRCC2, LSM4, C7, MAOB, PLAC1, AASS, SNAPC1, SCARB1, TMEFF2, LDB2,
EPYC, DPT, UQCRC2, ARHGAP5, ACSL1, SLC19A3, SMS, ALPI, CXCL3, ZFAND1, CCDC69, ANKDD1A, RWDD2A, IL11RA, SGCG, KCNAB1, OSBP2, HJURP, PHAX, BMF, CANT1, CERS6, KLB, UBE2T, SLN,
TMTC1, GSTM3, NCALD, KIAA0408, PIMREG, SCYL1, GCOM1, NFIX, BEAN1, CRTAC1, NXNL1, ELANE, CDT1, FAM174B, CDK2AP2, CDO1, LAMP2, NPHP3, CDC42EP2, PKD1L2, ALG10B, ZNF395, GIMAP1, PSG3, LYZL1,
CENPN, CD302, RNASE4, CNOT9, STYXL1, ROBO3, PDK4, ARHGAP20, DNA2, TBX18, PNPLA7, ULBP1, EFNA4, KIF18A, DMRT3, CENPK, PPP1R1A, MTFP1, FPR3, CRYAB, ADRA2A, PID1, LIMK1, PSG1, H3C14,
KLHL3, CRY2, SPAG4, CPA1, SLC7A10, B3GNT4, TOM1, HBG1, TEF, RGS5, ERCC6L, MARCKSL1, DRC10, EPB41L5, TRAF4, ZNF341, MST1, HSP90B1, OXTR, PPID, STRA8, TMEM87B, IER5L, ZFP36, NPR2,
NDN, FAM89A, PARS2, GIMAP8, RASD1, RNF121, CLEC14A, EGFL6, ZNF786, EME1, SUV39H1, ASCC3, MMP11, ELMOD2, H3C15, FXYD1, KCND1, EBF2, GSR, CBX7, EPN3, HNRNPDL, EIF3G, HSD17B7, SMARCA5,
APEX2, FADS2, GNG7, PER3, CPS1, BRWD3, GLO1, SYNPO2, DENND2A, FAM149A, OPN3, BLM, PLA2G15, ST6GALNAC3, TARS1, MRPS34, PHEX, MPDU1, MICAL2, AQP7B, RFC2, DPM2, STARD10, KCNK1, EIF5,
ACAD11, EPHB4, PRRT2, DNMT1, RCOR2, SRXN1, KDELR2, STARD13, ZNF467, CYTL1, SLC2A6, SLC33A2, ALG1, SLC2A1, GSPT1, OLFM1, ZNF25, UCN, SLC39A1, ITFG2, GFRA1, KMO, PSMB2, SLC25A40, FABP4,
CLEC3B, F8A1, AADACL4, MBD4, IGF1, LSM10, PELI2, PTTG2, PLIN5, P4HB, KLHL13, MAD2L1, KIF11, RALY, ECHDC1, PDZRN3, ANKFY1, ACBD3, FMC1, DEPDC1, HOXA9, LIAS, TMEM165, POLR3K, RYR3,
GDF10, ROPN1, SORBS1, FKBP2, APOLD1, CMA1, AMY1A, KLF15, LYVE1, CDKN1C, SLC25A39, ARIH2, GABBR1, APOB, SLC50A1, CP, NAT9, DTL, CAV2, RECK, SOX8, RHOJ, ARMCX4, GEMIN6, AMT,
BOLA2, ISL2, DNAJC22, HMGB3, TMEM45B, USP47, DMGDH, SNRPB, NMB, GNA12, ARRB1, DCP1A, SRP9, EIF1B, CCNF, SLC44A1, DTX2, DEPDC1B, ARPC1B, CDC25C, PRLR, CABLES2, RBM6, NLGN1, SLC35B1,
RPN2, TLCD1, AMY2B, PNMT, HAUS2, CDC25A, ALDH1L1, SPDEF, MLXIPL, TRARG1, MMP23B, SLC68A1, GUCY1A2, PLSCR4, PHKA1, CFAP70, SDS, ADM2, CXCL1, AOX1, CFC1B, RSPO3, SLC9A3, SMAD3, ULBP3,
RDM1, IL17D, PTPN3, GLYAT, PSG6, AGTR1, MIIP, BUB1B, AGR2, COL12A1, ICOSLG, PLA2G2D, EPRS1, SULF1, LETMD1, KIF2C, BIN3, TROAP, FOS, STOX1, RMI1, SBK1, SEMA4B, ANKRD44, MT2A,
FBXO28, ADGRB3, WNT2, KLKB1, TTI1, SLC25A14, CSF3R, AMY2A, PCBD2, SAMD5, CTSD, AMY1C, FGF7, CRYZL1, NME1, SPINT2, POR, PBX1, LMBR1, NTRK3, DACT2, ANXA10, MST1L, TACO1, ZDHHC9,
OSBPL1A, POLQ, KLHL29, CKMT2, GORASP2, SGO2, FGFRL1, TMEM100, GALNT15, GTF2IRD1, FMC1-LUC7L2, EZH2, MAN1B1, MB, RFC4, PSPH, KIF20A, CCL15, KLHL30, KCNN2, LRCH2, DARS2, TTYH3, MYOM3, DIAPH3,
CFLAR, RSRC1, CHRNA1, EZR, CETN2, TMEM141, RAMP2, SYNGR2, PPARG, MAPK13, LRRC2, SLC25A52, GTSE1, LRRN4CL, TMEM132C, NEK6, UPF3A, NDUFC2-KCTD14, EXO5, GPIHBP1, ANGPTL1, MRAS, CCNB1, ZBTB47, CHD1,
ADAMTS8, CDCA3, RAVER2, SLFN11, RUSC2, MPDZ, GSTM5, MAP3K12, ENPP1, PDGFD, SLC4A4, MAP7D3, PHYKPL, ATF3, ITGA10, SNRK, ASF1B, TRPM6, MMP9, BOLA2B, SEC61G, CASK, PLEKHH2, C1QTNF7, HSD17B4,
TIMELESS, PSMD3, CEP55, YME1L1, IL17B, ADCK2, ACTG2, ARFGEF2, ARHGEF15, TMEM18, HAUS8, GREM2, EBF3, IMPDH1, CD300LG, CDKN2C, UFD1, GSTM1, PLA2R1, BLZF1, TDRD6, SCN4A, DNAH14, ACKR3, DDB2,
SPRY2, CDH23, HACL1, KIF26B, SLC2A10, RETREG1, IL6, LGALS12, HAVCR2, GSK3B, EDN2, ENTPD7, TCF19, GOLM1, ZNF346, PANK1, CCNYL2, CH25H, MPHOSPH8, THOC6, CSTF2, PTTG1, PLIN4, GYPC, KCNE1,
ROPN1B, SCARA5, PURA, RBM33, ID1, VAMP3, CSAD, RUMY4, APOD, POLR1E, TMEM71, ADH1C, C1QTNF6, MYOM1, SLC30A6, MKI67, CREB5, ADCY4, ABLIM3, RBM17, IGSF9, DELE1, CUTC, POLR3GL, DLGAP5,
NCAPG, PCDHB9, TMEM50B, SH3BGR, IDH2, APAF1, COL13A1, CENPO, DYNC2I2, AOC3, KIF20B, RIT1, NME5, TKFC, MSI2, CNTNAP3C, SLC16A10, CXCL2, HSPA12B, SMG5, TDRD1, EMC9, SHROOM4, CENPL, HSPB6,
H2AC4, SEC61A2, MUSTN1, ORC1, USHBP1, SPC25, RFX2, TNFRSF10D, CEP85, MRPL17, TCEAL7, XTBD1, ZMYND19, ZNF213, DLC1, PAMR1, CKS2, MOCS1, NECAB1, IQCN, NISCH, SAA4, FHDC1, LTBP4, PZP,
CST6, KLHL21, CDYL2, FANCI, CYB561, KIZ, DNAJC3, LDAF1, PABIR1, PGP, MND1, CTIF, SERINC2, ANK2, ANKRD22, TBCCD1, PUS7L, MCM10, TUBA1C, GOLT1A, INCENP, MTFR2, MACO1, LDLRAD1, SHMT1,
SLC35G2, TNFRSF9, FUCA2, GBA1, SACK1D, EIF1, MAGEC2, SPATA17, BMX, DAP, LRP1B, EHBP1, CEACAM1, PPM1G, SMPD2, PGAM5, RHBDD3, GFOD1, COL1A1, STX3, PROS1, TAL1, DNAJB11, RCL1, SLC35F2,
FAM162B, DLG3, ABCB1, GRB2, RASSF9, DAGLB, ZMPSTE24, CLDN15, HRCT1, UGGT1, B4GALT6, NSG1, PLPP4, HYAL1, SNCA, ACTR1A, GPX3, CCNB2, CLDND2, NEURL2, SLC35A2, PLAGL1, ADAMTSL4, HACD4, TGFBR2,
CDS1, TEX2, COG2, AMMECR1, SLC22A3, VEGFD, SMARCA4, SERPINB9, PLEKHA7, PSMD5, MYL7, INTU, HELLS, TFRC, CCDC134, TMTC4, FPR2, PFKFB1, THSD7B, TOR2A, CCNQ, GJB2, PGM3, CHD9, MAPKAP1,
ZDHHC17, TMOD1, ZNF722, TSPAN15, NEDD4L, AP4M1, B3GALNT2, FRY, PANX1, ANKRD29, SSTR2, SGPL1, MCM2, GPD2, CXCL12, CFH, LEF1, ZNF521, ABCA6, MTG1, HMBOX1, DBX2, KIF4B, LAMB2, EIPR1,
ALDH1A1, N4BP2L2, SOX11, CDC42SE1, ENOPH1, PTTG3P, EDN3, RASL12, PCLAF, RANGAP1, TARDBP, SLC25A51, FBXL20, NECTIN3, IL17RD, PSMB3, ALG1L2, TF, NIPSNAP3A, ATP2A2, HBG2, GPER1, FAM110A, NFATC4, ECHDC2,
ZC3H12B, SOCS7, MGAT4A, ANTXR1, TPO, SLC37A1, ACSM5, PLAGL2, NDRG2, DPY19L2P1, ARHGEF10, AFAP1L1, SAP18, MRPS17, GRN, STRIP2, SCRG1, POLA2, PGA4, CENATAC, NECTIN4, PSG4, EVI5L, ITIH5, TMEM33,
PLAC9, EEPD1, RBM5, REEP4, RGS4, H3C2, CRHBP, SNX13, TBCC, BTF3, JMJD7-PLA2G4B, SDC1, TCAP, ACAT1, SLC9A9, PCDHB10, NUBP2, SPARCL1, B3GALNT1, PLCH1, SLC52A2, ADGRF1, ZDHHC16, MRAP, PSMD1,
GNRH1, LIFR, LRRC3B, HSD17B13, BIK, DUSP1, EMCN, EHD2, RELN, NKTR, ARAP3, SPAG5, SCN9A, AMACR, ADARB1, CA9, TUBG2, CXCL10, CCNH, ELFN2, PSG8, SOX7, PPP1R10, ADIPOQ, MMP28,
ZNF735, TMEM138, CFD, MAPK8IP1, DDX24, CAPN1, VWF, DTWD1, AGA, HMGN1, SLC25A13, PGA5, PAK3, SRBD1, ACVR1C, EDNRB, RCC1, CTHRC1, ESD, PIK3R2, ACVRL1, CPLX1, SPTBN1, USP5, TMEM178A,
ABHD8, DLK2, STX1A, LRWD1, EBP, SHTN1, RUMY2, ST14, PCCA, PLXNA3, INTS7, SCN2B, COL5A2, FCGR1A, XBP1, CIRBP, CSNK1D, CASQ2, MYCN, CORO2A, SLC25A34, KCNMB1, S1PR3, SQLE, PMM2,
MSX1, MYH3, COL10A1, APOOL, CIP2A, AKAP12, UBQLN4, FOSB, AVL9, TAF13, DMD, MGAT4B, FAM117A, SLC39A11, H3-3A, CLEC1A, KIF5A, AQP1, PTPRB, OPTN, BCL2, LRRC34, HSDL2, ASPM, CEMIP,
AGFG1, TYMS, SHMT2, TK1, HEPACAM, DENND5A, CDH15, CREB1, EVI5, POLR2M, PCNX3, SUCLA2, CATSPER2, PDK2, CLCN6, ARGLU1, CCNE2, SHB, DPCD, ABHD11, SDF2L1, B4GALT7, CENPE, HOXA5, FAM91A1,
FNBP4, HINT3, STIL, TMEM132A, DCLRE1A, MIGA1, ZNF106, MTMR9, AP1S1, BZW2, ECM2, RAB3C, ANGPTL7, DNAJB4, KLF4, PLK4, PAX6, SOX10, PHKG1, UFSP1, KCTD14, THSD1, MCAM, WDR27, ABCA5,
PDSS1, HBA2, IK, ARRDC1, ZNF486, ARC, PDIK1L, IDE, UCHL5, ELAC1, FRMD3, CIDEA, F3, MMRN2, PLEKHG4, CAT, RTN4, PCDH7, NUSAP1, VAMP8, H3C13, SLC17A7, BGN, SEMA3G, NAALADL1,
TMEM123, GGCT, SEC61A1, NR5A2, ATOH8, MOGAT1, RBM38, ORMDL2, SLC25A20, CLDN5, PJVK, SLC6A6, MRS2, COL11A1, CRELD2, ZBTB44, AVP, ALG10, EPB42, TMEM51, MEOX2, TAMALIN, SH3D19

Set: PMC6620270-41598 2019 46261 MOESM2 ESM.xlsx-Supplementary Table S15-Gene Name-HER2 Neu ERBB2
Study: PMC6620270
